F2
Homo sapiens, miEAA, NPInter mature

microRNAs (64):
hsa-miR-103a-2-5p, hsa-miR-10b-3p, hsa-miR-1202, hsa-miR-1226-3p, hsa-miR-1229-3p, hsa-miR-1257, hsa-miR-1260b, hsa-miR-1281, hsa-miR-130b-3p, hsa-miR-145-3p, hsa-miR-148a-3p, hsa-miR-1827, hsa-miR-183-3p, hsa-miR-186-3p, hsa-miR-1915-3p, hsa-miR-192-3p, hsa-miR-196a-3p, hsa-miR-205-3p, hsa-miR-21-3p, hsa-miR-219a-1-3p, hsa-miR-29a-3p, hsa-miR-29b-2-5p, hsa-miR-29c-3p, hsa-miR-3126-3p, hsa-miR-3127-5p,
hsa-miR-3141, hsa-miR-3155a, hsa-miR-3165, hsa-miR-3197, hsa-miR-3198, hsa-miR-337-3p, hsa-miR-338-3p, hsa-miR-33a-3p, hsa-miR-363-3p, hsa-miR-380-3p, hsa-miR-425-3p, hsa-miR-4253, hsa-miR-4258, hsa-miR-4290, hsa-miR-4309, hsa-miR-490-3p, hsa-miR-493-3p, hsa-miR-513a-3p, hsa-miR-513b-5p, hsa-miR-542-3p, hsa-miR-548q, hsa-miR-548v, hsa-miR-552-3p, hsa-miR-578, hsa-miR-588,
hsa-miR-597-5p, hsa-miR-608, hsa-miR-612, hsa-miR-615-3p, hsa-miR-626, hsa-miR-629-3p, hsa-miR-631, hsa-miR-636, hsa-miR-650, hsa-miR-665, hsa-miR-675-3p, hsa-miR-766-3p, hsa-miR-921, hsa-miR-92a-2-5p
